PMC9615401-40001 2022 Article 840.nxml--Up-regulation
Homo sapiens, Enrichr library Rummagene signatures

Study: PMC9615401
Set type: gene sets mined from supplementary tables of open-access papers
Resource: https://rummagene.com/

Labelled up (10):
- ATP6V0D2 (ATPase H+ transporting V0 subunit d2)
- CCDC88A (coiled-coil and HOOK domain protein 88A)
- DBI (diazepam binding inhibitor, acyl-CoA binding protein)
- DCSTAMP (dendrocyte expressed seven transmembrane protein)
- LIPA (lipase A, lysosomal acid type)
- MDFIC (MyoD family inhibitor domain containing)
- MMP12 (matrix metallopeptidase 12)
- SVEP1 (sushi, von Willebrand factor type A, EGF and pentraxin domain containing 1)
- TM4SF19 (transmembrane 4 L six family member 19)
- VNN1 (vanin 1)
